# PMC10627266__F5

Organism: Homo sapiens
Source: Harmonizome dataset PFOCR Pathway Figure Associations 2024
Set type: pathway
Association: protein-pathway associations extracted from figures in published literature
Measurement: association by literature curation

CEBPB increases inflammation/SASP independent of DDR pathway to promote senescence (Pathway Figure Optical Character Recognition, )

Genes (7):
- ATM (ATM serine/threonine kinase)
- ATR (ATR checkpoint kinase)
- CEBPB (CCAAT enhancer binding protein beta)
- CXCL2 (C-X-C motif chemokine ligand 2)
- CXCL5 (C-X-C motif chemokine ligand 5)
- IL12A (interleukin 12A)
- IL6 (interleukin 6)

Study: PMC10627266
Link: https://pfocr.wikipathways.org/figures/PMC10627266__F5.html
